microRNA set: regulation of cell cycle process
Species: Mus musculus
Database: miEAA, miRPathDB GO Biological process mature

microRNAs (11):
mmu-miR-135a-5p, mmu-miR-135b-5p, mmu-miR-142a-5p, mmu-miR-1932, mmu-miR-206-3p, mmu-miR-222-3p, mmu-miR-23b-3p, mmu-miR-3078-5p, mmu-miR-450a-5p, mmu-miR-532-5p, mmu-miR-582-5p
